# PRDM6 (PR/SET domain 6)

Organism: Homo sapiens
Source: ChEA3 tissue library, osteoblast
Content: genes co-expressed with the factor in samples of this tissue

Co-expressed genes (300):
NPNT ECRG4 ZNF704 TMOD3 ALDH3A2 FOXP2 RP5-1092L12.2 RSPO2 SLC2A12 MYCN PLCE1 MLXIPL TFAMP1 ACSBG2 NANOS1 CCT7P1 ST6GALNAC2 ALDH3A1 LGR5 PRSS51 CHRNA6 FRMD4B FXYD1 ROBO2 CPA1
AC018892.9 PSMA3P1 DNM1P48 IGLV4-60 LL22NC03-75A1.9 PCMTD1P3 RP11-121C1.1 RP11-142L4.2 RP11-175I6.1 RP11-4M23.7 RP11-627D16.2 RP4-738P15.4 RP11-5G18.2 RP11-642E20.2 EYA4 C11orf87 ADCY2 TNP1 GALNT1 EIF1P1 SNX21 RAMP3 FLRT3 TMOD2 GMNC
AC009961.5 SLC47A1 ALCAM AHCYL2 PCDHB4 SEMA5B FGF9 RP11-73B2.6 ZNF664 NDUFB4P9 GHR NEO1 HMCN1 EGFL6 MEGF9 RGS5 IGFBP5 COL14A1 RAET1E KAZN TNXB KCND3 HMGB1P16 CHPT1 PDE5A
CDC50B TMEM74 SBSPON RP11-212D19.5 RP3-323B6.1 HIGD1AP11 FOXC1 CYYR1 HDAC4 CYBRD1 ARHGAP21 RP11-50B3.1 PTPRK CAMK1D RFX2 TOX RP11-281O15.2 RP11-263K19.8 AC099799.1 HSPA8P13 ANO2 ZMAT1 CCDC172 FXYD4 PAX1
SETBP1 MN1 C3orf22 JAKMIP3 MID1 Z95704.3 GMDS RP11-1275J23.3 INSYN1 MYLIP ABCC2 VWA5A MDGA1 PRRX1 SESTD1 PLPP3 KIF28P FAT4 EIF2AP4 SAMD5 FAM90A10 RP11-45H22.2 ADAMTS3 LGI1 DKK2
PLCL1 CNR1 AUTS2 OR10D1P DOK6 HLF ERCC6 RP11-310H4.6 CNTNAP2 CYP26B1 OBP2A CPO GAB1 ZC3H12B C22orf23 CHRD SERAC1 SPTLC3 ZNF705B SLC1A7 FGF7 WFDC6 PVALB TIMP2 TLL2
TEAD1 MTCO1P27 MDFIC SLC23A2 ITGBL1 COL4A3 KCNIP1 SULF2 PTPRG ANK2 IFT38 OLFML1 ZNF503 AC012314.19 RCAN2 RP11-266L9.6 AHR RP1-37N7.6 PIEZO2 SPSB4 THEM5 TENM2 SLC4A9 MROH8 GPR78
TMEM170B ROCK2 TUBBP6 USP25 MYO5B KLF3 MYLK4 CH507-42P11.1 SEC22C VN1R110P BMS1P3 ABCA3 ZNF521 PER3 TNRC6C RP11-20P5.2 MTNR1B RP11-96C23.11 BMPR1A SLC5A9 AC068724.1 PLXNA2 FMOD SGMS1 CCNI
PALM2AKAP2 ASNSP1 OMD S100P CPAMD8 CCPG1 TSPAN11 SIPA1L2 ECM2 ITIH5 TMEM50A RP11-204M4.1 SLC30A4 PTH1R CEP68 LRRC8D TMEM184A KLF4 IGF1R JAM3 GUCY1A1 DNAH10OS CDC42P2 RP11-107G24.3 PEAK1
SOX6 OR8A1 ZNF573 SLC35G1 GPC3 PALMD MARK2P6 ZIC4 XAGE2 MBP RPL27P12 CHD5 AMACR ARHGAP23 HSPE1P20 PDZD4 PRSS42P CROT FAM8A1 PROSER2 PPM1H PSAT1 DNAH10 RCBTB2 CYP2U1
RP11-507K12.1 TTC9 PRKD3 FGF14 LMX1B ZNF621 SCML2P2 RP11-242D8.2 KDM1B LURAP1L MROH9 SLC23A3 ARHGEF12 PANX3 C1QTNF3 RNF13 ZBTB37 COL21A1 RP1-69E11.3 INPP4A UBE2D4 STRCP1 FAM135A NAB1 GNAL
OLFML2A RBSN GUCY1B1 RP11-307O1.1 ATP6V0E1P3 SLC4A4 SLC47A2 CTD-3193K9.1 LY75 ZNF34 ZNF615 LRSAM1 ZNF592 ADCY9 ST6GAL1 COX4I1P2 OSBPL9P2 ZNF204P FAM3D ZIC1 PDIA2 RDH10 CTD-2410N18.1 SWAP70 RALGPS1
